Organism: Homo sapiens
Source: ChEA3 tissue library, brain
Content: genes co-expressed with the factor in samples of this tissue

Co-expressed genes (300):
RP11-101E19.7, RPL36AP53, ABCC11, GCFC2, CTD-2367A17.1, LHFPL1, HMGN1P13, ZNF766, YBX1P5, C12orf42, RPA2, SEC63, PPY, GUSBP8, AC138744.2, AC016700.4, MARCHF6, NDUFB10P1, RP11-467L19.11, RP11-33E24.3, RP11-1042B17.1, ITGA6, RP11-449L13.2, GOLGA8DP, ZNF217,
RP11-77K12.5, CIBAR1P1, OR5H3P, FRG2IP, SCML2P1, RP11-374M1.10, SRMS, RP1-106C24.1, RP11-566K19.8, BLMH, RP11-492I2.1, HMGB4, DLEU1, MRGPRX1, DNAJC3, SNRPGP9, AC010894.4, PHB1P10, RPS17P11, RCBTB2, CTD-2302E22.5, CD28, SSX4, SSX4B, AMBN,
CELA2A, RPL23AP64, OR4A47, ZNF738, GS1-531I17.3, RPL12P4, AP006285.1, AP006285.2, RP11-24M17.5, PDZK1P1, AGGF1P10, HMGB1P7, FNTAP2, PBRM1, GOLGA8EP, RP11-1365D11.1, NBPF7P, AC109815.2, RPL23AP68, TSPY15P, ANP32E, GAPDHP25, MARK2P14, SH3RF1, PLBD1,
RPS3AP49, XXBAC-BCX105G6.12, RP11-775B15.3, NR6A1, RP11-207F8.1, FAM25BP, PAFAH1B2, BRCA2, ZNF608, OSGEPL1, PSTPIP2, FRG1JP, AC133141.1, YWHAEP1, RP11-512M8.5, RBBP4P1, RPS20P32, ZBTB34, EXOSC8, MSX2P1, CDV3, MRPL50P2, KCNE3, CCDC180, CTD-2547L16.3,
CTD-3233P19.8, HHLA2, YBX1P2, PDE7A, C6orf141, RPL12P43, RP11-259P15.1, BZW1P2, VWDE, EFNA5, RP11-359I18.1, ORC6, RP11-128B16.5, DMRTC2, RP11-106D4.3, RP11-295P22.4, FABP12, EIF4EP2, ABRACL, FTH1P1, AKR1B1P2, ZNF100, SEL1L2, SDAD1P2, RP11-25H11.1,
RP11-641C17.3, EEF1A1P1, RPS2P52, MTCO1P40, RP11-575C1.1, RP11-736I10.2, ZNF72BP, NF1P7, UPF3AP1, SKIDA1, SINHCAF, TIGD3, SALL4, PRTG, CYP21A2, SNRPE, AMD1P2, SNRPFP1, PRSS46P, PIDD1, RP11-513D4.1, PRELID1P2, EEF1A1P29, PRKRA, RP11-58E21.1,
GOLGA8G, SPTLC1P4, SPMIP10, NMBR, RP11-108M12.2, RP11-475E11.9, CISH, IGKJ2, AC005019.2, CCNB1, RP11-449H3.3, PSMD7P1, TBC1D24, NOS2P3, RPL39L, SLC25A51, RPS18P6, RP11-192I24.1, RP11-1070A24.1, PSMA2P3, HMGB1P26, RP11-49K24.5, CEP170P1, NLRP12, CCT6B,
LGALS9DP, RPS23P2, PARD6B, UGT2A3, RP11-648O15.1, AC068657.2, PTBP2, RPL7L1P4, FAM25A, RPL21, HSPD1, PLA2G12AP1, FRZB, GAPDHP61, CTB-47B8.5, POP1, AC090602.2, ENO1, RP11-351O2.2, TPI1P2, C3orf85, MMS22L, AL513523.1, AL513523.2, ZNF527,
FCRLB, ST6GALNAC1, OR3A3, RP5-944M2.4, RPS15A, RP11-108B14.4, GOLGA8M, CYCSP45, RP11-114H24.2, RP11-481L19.3, RPL31P61, PAN3, HMGN1P26, RP11-955H22.2, MTCO1P17, MYOM2, DEFB131A, OR11A1, RP11-301G19.2, CTD-2021K4.1, CTSLP2, SAA2-SAA4, RPS4XP9, RPS16P9, RPL12P39,
IFITM4P, RPP25L, BLM, CCDC148, CTD-2547E10.6, TMEM42, L3MBTL3, RP11-152C15.1, NDUFAF4P1, TMEM33, ADAM6, RPLP2P1, SHISA2, CCDC179, NPM1, ZP3RP, RPL3P2, CTD-2537I9.19, ARSG, PIK3R6, CMTM7, TSPAN6, ANTXRLP1, KLHL2, RP11-403I13.4,
GS1-600G8.4, TINF2, ZNF420, RPH3AL, MRPL42P4, AC068522.4, CHIA, SEPHS1P7, CTD-2566J3.2, ST7L, FOXRED2, KRT19P1, RPSAP31, CTC-412M14.5, UGT2B17, RP11-123K3.4, C19orf18, CBR4, HMGN1P36, RP11-492M23.2, CXADR, RP11-368M16.7, SMC4, USP44, NUDT15,
ELOBP2, ETFBKMT, TRA2A, USP17L19, RP11-9L18.2, EIF3KP1, CENPBD2P, CDX1, GPC3, AP005242.1, EYA3, HMGN2P47, RP11-472I20.6, GGH, DCPH1, OOSP1, GAPDHP19, RP11-454H13.1, RP11-217O12.1, RP3-508D13.1, CYP4A26P, RPSAP35, RP11-403I13.9, KRT18P15, DDX11L10

Transcription factor: ZNF729 (zinc finger protein 729)
